# MIR4720

Organism: Homo sapiens
Source: miEAA, NPInter precursor

microRNAs (4):
- hsa-mir-196a-2
- hsa-mir-98
- hsa-mir-150
- hsa-mir-107
